Kinase: PDGFRA (platelet derived growth factor receptor alpha)
Species: Homo sapiens
Database: KEA3, prePPI library
Content: binding partners predicted by PrePPI

Interacting proteins (786):
A2M, AAK1, ABI1, ABI3, ABL1, ABL2, ACTN4, ACVR1, ACVR1B, ACVR1C, ACVR2A, ACVR2B, ACVRL1, ADAM9, ADAMTS1, ADAMTS2, ADGRV1, AEBP1, AGER, AKT1, AKT2, AKT3, ALDH2, ALK, ALX1,
ALX4, AMHR2, ANKRD11, ANKRD7, ANXA2, APC, APP, AR, AREG, ARHGEF7, ARID5B, ARNT, ARRB2, ASB1, ASPH, ASPN, ATM, ATP1B1, ATR, ATXN1, AURKA, AXL, BCAR1, BCL2, BCL2L1,
BCL3, BCOR, BGN, BLK, BLNK, BMI1, BMP2, BMP4, BMP6, BMP7, BMPER, BMPR1A, BMPR1B, BMPR2, BMX, BRAF, BRCA1, BSG, BTK, C1R, C1S, CACNA2D1, CALCOCO2, CALR, CAMK1,
CAMK2A, CAMK2B, CAMK2D, CAMKK2, CASK, CASP3, CASP6, CASP8, CAV1, CAV3, CBL, CCDC80, CCL11, CCL2, CCL5, CCNA1, CCNA2, CCNB1, CCNB2, CCND1, CCND2, CCND3, CCNE1, CCNG1, CD2AP,
CD3E, CD4, CD40, CD44, CD47, CD74, CD81, CD8A, CDC42BPA, CDC42BPG, CDH1, CDH11, CDK1, CDK12, CDK13, CDK14, CDK18, CDK2, CDK4, CDK5, CDK5R1, CDK6, CDK9, CDKL2, CDKL5,
CDKN1A, CDKN2B, CDKN2C, CDON, CFTR, CHD7, CHEK1, CHUK, CILK1, CILP, CLK1, CLK3, CLK4, CLNK, CLU, CNMD, COL12A1, COL14A1, COL1A1, COL1A2, COL3A1, COL4A2, COL5A1, COL5A2, COL6A2,
COL8A2, CRISPLD2, CRK, CRKL, CRYAB, CSF1R, CSK, CSNK1A1, CSNK1E, CSNK1G1, CSNK1G2, CSNK2A1, CSNK2A2, CSNK2A3, CSRNP1, CST3, CTNNB1, CTSB, CUL3, CXCL12, CXCL8, DAB2, DAG1, DAPK1, DAPK2,
DAPK3, DCLK1, DCN, DDR1, DDR2, DGKZ, DKK1, DLX1, DLX2, DLX6, DMPK, DNAJA3, DOCK2, DPT, DSCAML1, DSG2, DSTYK, DTX1, DUSP1, DVL1, DYRK1A, ECM2, EFEMP2, EGFLAM, EGFR,
EIF2AK1, EIF2AK2, EIF2AK3, EMD, EMILIN1, ENAM, ENG, EP300, EPHA1, EPHA10, EPHA2, EPHA3, EPHA4, EPHA5, EPHA7, EPHA8, EPHB1, EPHB2, EPHB3, EPHB4, EPHB6, EPO, ERBB2, ERBB3, ERBB4,
ERN1, ESR1, ETS1, F2R, F3, F7, FARP1, FBXO25, FER, FES, FGF10, FGF18, FGF2, FGF4, FGF5, FGF7, FGF9, FGFR1, FGFR2, FGFR3, FGFR4, FGR, FKBP1A, FKBP4, FLNA,
FLOT1, FLT1, FLT3, FLT4, FMOD, FN1, FOSL2, FOXC1, FOXC2, FRK, FRMPD4, FST, FSTL1, FUT8, FYN, GAB2, GAS1, GATA6, GHR, GJB2, GLI1, GLI2, GNA12, GNA13, GNAI2,
GNAO1, GNAQ, GNAS, GNB1, GNB2, GNB4, GOPC, GPC3, GRB10, GRB14, GRB2, GRB7, GRK1, GRK2, GRK5, GSK3A, GSK3B, GSN, GUCY2F, H3-3A, HCK, HCLS1, HDAC4, HDAC7, HHEX,
HHIP, HIF1A, HIPK2, HIPK3, HLX, HOXA13, HOXA5, HOXB3, HOXD13, HRAS, HSH2D, HTRA1, ICAM1, IFNAR1, IFT88, IGF1, IGF1R, IGFBP5, IGFBP7, IGSF10, IKBKB, IL10RB, IL16, IL1R1, IL22RA2,
IL6R, IL6ST, IL7R, ILK, INHBA, INPP5D, INPPL1, INSR, INSRR, IRAK1, IRAK2, IRAK3, IRS1, ISLR, ITGA4, ITGA5, ITGA8, ITGAV, ITGB2, ITGB3, ITK, JAG1, JAK1, JAK2, JAK3,
JUN, KALRN, KASH5, KAZALD1, KDM6B, KDR, KIT, KLHL10, KSR1, LAMA2, LAMA4, LAMB1, LAMC1, LATS1, LATS2, LCK, LCP2, LDLR, LEF1, LEPR, LGR4, LHX1, LHX8, LIFR, LIG4,
LILRB1, LIMK1, LINGO1, LMTK1, LMTK2, LMTK3, LOX, LRRK1, LRRK2, LTA, LTBP3, LTK, LUM, LYN, MAK16, MAP1B, MAP2K1, MAP2K5, MAP3K1, MAP3K10, MAP3K11, MAP3K12, MAP3K13, MAP3K14, MAP3K19,
MAP3K2, MAP3K20, MAP3K21, MAP3K3, MAP3K4, MAP3K5, MAP3K6, MAP3K7, MAP3K8, MAP3K9, MAP4K1, MAP4K3, MAP4K4, MAP4K5, MAPK1, MAPK12, MAPK15, MAPK3, MAPK6, MAPK7, MAPK8, MAPK8IP3, MAPK9, MAPKAPK2, MAPKAPK5,
MARK2, MAST2, MAST3, MAST4, MATK, MCL1, MEOX2, MERTK, MET, MEX3B, MFGE8, MIA3, MIF, MINK1, MKNK1, MMP14, MMP2, MMP3, MORC3, MOS, MPZL1, MPZL3, MRE11, MSN, MST1R,
MSX1, MTOR, MUSK, MXRA8, MYH11, MYH9, MYLK, MYLK2, MYO1C, MYO1E, MYO3A, NASP, NBN, NCK1, NCK2, NDNF, NDUFS4, NEDD4, NEK2, NEK6, NEK9, NEXN, NF2, NFASC, NFKB1,
NFKB2, NGFR, NHERF1, NHERF2, NID1, NIPBL, NKX2-3, NLK, NOS3, NOTCH1, NOTCH2, NOTCH3, NOTCH4, NPHP1, NPR2, NRBP1, NRDC, NRG1, NRK, NRP1, NTRK1, NTRK2, NTRK3, NUAK1, NUB1,
OSMR, OSR1, OSR2, OSTF1, OTOR, P4HA1, P4HA2, PACSIN3, PAK1, PAK2, PAK4, PARP1, PCDHB16, PDGFA, PDGFB, PDGFC, PDGFD, PDGFRA, PDGFRB, PDLIM1, PDLIM5, PDLIM7, PDPK1, PDPN, PEAK1,
PF4, PGF, PGR, PHKG2, PHLDB2, PIK3R1, PIK3R3, PIM1, PINK1, PKDCC, PKM, PKN1, PLA2G1B, PLA2G5, PLAT, PLCG1, PLCG2, PLEKHA1, PLG, PLK1, PLK2, PLK3, PLK4, PLOD1, PLOD2,
PML, PODN, POSTN, PPARG, PPIL2, PPP2R1A, PRKAA1, PRKAA2, PRKACA, PRKACB, PRKACG, PRKAR1A, PRKAR1B, PRKAR2A, PRKAR2B, PRKCA, PRKCB, PRKCD, PRKCE, PRKCG, PRKCI, PRKCQ, PRKCZ, PRKD1, PRKD3,
PRKG1, PRKRIP1, PRRX1, PRRX2, PTEN, PTGES3, PTK2, PTK2B, PTK6, PTK7, PTPN1, PTPN11, PTPN2, PTPRF, PTPRG, PTPRM, PTPRR, PXDN, PXDNL, RAB11FIP1, RAB3A, RAF1, RARA, RASA1, RBBP4,
RBP4, RECK, RELA, RELB, RELN, RET, RHOA, RIPK1, RIPK2, RIPK3, RNPS1, ROBO1, ROBO2, ROCK1, ROCK2, ROR1, ROR2, ROS1, RPS6KA2, RPS6KA3, RPS6KA4, RPS6KB1, RPS6KC1, RTN4, RXFP2,
RXRA, RYK, SATB2, SBK1, SCFD1, SDC2, SDCBP, SERPINE2, SERPINF1, SERPINH1, SFN, SFRP1, SGK1, SGK2, SGK3, SGPL1, SH2B2, SH2B3, SH3PXD2B, SHB, SHC1, SHC3, SHD, SHH, SHROOM2,
SIK2, SKI, SLA2, SLIT1, SLIT2, SLIT3, SMAD1, SMAD2, SMAD3, SMAD4, SMAD7, SMAD9, SMC3, SNCA, SNTA1, SNX2, SNX4, SNX6, SOCS1, SOCS2, SOCS3, SOCS5, SOD2, SORBS1, SOX2,
SP100, SPEG, SQSTM1, SRC, SRMS, SRPK1, SRPK2, SRPX2, STAP1, STAT1, STAT3, STAT5A, STAT5B, STAT6, STK11, STK24, STK25, STK3, STK31, STK32B, STK38, STK38L, STK4, SYK, TAOK1,
TAOK2, TAOK3, TBX1, TBX3, TCAP, TEC, TEK, TERF1, TERF2, TEX14, TFRC, TGFB3, TGFBR1, TGFBR2, TGFBR3, THBS1, THOC5, THRA, THY1, TIE1, TIMP3, TIPARP, TJP1, TLK2, TLR4,
TNFRSF11B, TNIK, TNK1, TNK2, TNKS, TNKS2, TNNI3K, TNR, TNS2, TNS3, TNXB, TP53, TP63, TRAF2, TRAF4, TRAF6, TRIB1, TRIB3, TRIM28, TRPA1, TSHZ1, TSHZ3, TSSK3, TSSK6, TTN,
TXNIP, TYK2, UHMK1, ULBP2, ULK1, ULK2, USH1G, VAV1, VAV2, VAX1, VCAM1, VCAN, VEGFA, VEGFB, VEGFC, VEGFD, VRK1, VRK2, VTN, VWA1, WDR74, WHRN, WNT5A, WNT8B, WT1,
XRCC1, YES1, YWHAB, YWHAE, YWHAG, YWHAH, YWHAQ, YWHAZ, ZAP70, ZFAND5, ZMIZ1
